Organism: Homo sapiens
Source: CellMarker 2.0
Tissue: Breast
Condition: Triple-negative breast cancer

Marker genes (5):
- COL1A1 (collagen type I alpha 1 chain): experiment (PMID 32790115)
- ITGB1 (integrin subunit beta 1): experiment (PMID 32790115)
- PDGFRB (platelet derived growth factor receptor beta): experiment (PMID 32790115)
- S100A4 (S100 calcium binding protein A4): experiment (PMID 32790115)
- THY1 (Thy-1 cell surface antigen): experiment (PMID 32790115)

Cell type: Fibroblast, Breast, Triple-negative breast cancer
Cell Ontology: CL:0000057
Papers: Stromal cell diversity associated with immune evasion in human triple-negative breast cancer. The EMBO journal 2020 (PMID 32790115)
